Disease: acrocapitofemoral dysplasia
Species: Rattus norvegicus
Database: Alliance of Genome Resources disease annotations
Description: An osteochondrodysplasia characterized by postnatal-onset disproportionate short stature, relatively large head, narrow thorax, lumbar lordosis, short limbs, and brachydactyly with small broad nails and that has material basis in homozygous mutation in the Indian hedgehog homolog (IHH) gene on chromosome 2q35.
Identifier: DOID:0050604
Synonyms: ACFD
Parent terms: is a brachydactyly; is a autosomal recessive disease; is a osteochondrodysplasia; is a Growth Disorders
Evidence codes: IEA electronic annotation

Associated genes (1):
- Ihh (Indian hedgehog signaling molecule): implicated via orthology, IEA based on IHH (Hsa)
